# intellectual developmental disorder, autosomal recessive 79

Organism: Homo sapiens
Source: GenCC gene-disease validity submissions

Genes (1):
- TPR (translocated promoter region, nuclear basket protein): limited (autosomal recessive, Ambry Genetics); limited (unknown, Labcorp Genetics (formerly Invitae)) PMID:24082139 PMID:25363768; limited (autosomal recessive, PanelApp Australia) PMID:34494102

Identifier: MONDO:0957288
